microRNA: hsa-miR-6505-5p
Species: Homo sapiens
Database: DIANA-TarBase v9

Targets supported by HITS-CLIP (57):
- WASF1 (WASP family member 1)
- PJA1 (praja ring finger ubiquitin ligase 1)
- C6orf120 (chromosome 6 open reading frame 120)
- MAN2C1 (mannosidase alpha class 2C member 1)
- EPAS1 (endothelial PAS domain protein 1)
- PPP4R3A (protein phosphatase 4 regulatory subunit 3A)
- SERTAD3 (SERTA domain containing 3)
- NFATC3 (nuclear factor of activated T cells 3)
- ADAM10 (ADAM metallopeptidase domain 10)
- ATP5MC3 (ATP synthase membrane subunit c locus 3)
- KLF6 (KLF transcription factor 6)
- ASXL1 (ASXL transcriptional regulator 1)
- FECH (ferrochelatase)
- ATP1A3 (ATPase Na+/K+ transporting subunit alpha 3)
- CXADR (CXADR cell adhesion molecule)
- LRRC8D (leucine rich repeat containing 8 VRAC subunit D)
- GGNBP2 (gametogenetin binding protein 2)
- AP1G1 (adaptor related protein complex 1 subunit gamma 1)
- DISP2 (dispatched RND transporter family member 2)
- FLRT2 (fibronectin leucine rich transmembrane protein 2)
- NOLC1 (nucleolar and coiled-body phosphoprotein 1)
- DNM1L (dynamin 1L)
- NCAM2 (neural cell adhesion molecule 2)
- GMFB (glia maturation factor beta)
- CBX3 (chromobox 3)
- NAP1L2 (nucleosome assembly protein 1 like 2)
- ENSG00000285505
- ADAR (adenosine deaminase RNA specific)
- REEP1 (receptor accessory protein 1)
- COPA (coat protein complex I subunit alpha)
- GAB1 (GRB2 associated binding protein 1)
- CADM2 (cell adhesion molecule 2)
- NLGN3 (neuroligin 3)
- SESTD1 (SEC14 and spectrin domain containing 1)
- ATP2B1 (ATPase plasma membrane Ca2+ transporting 1)
- NAPEPLD (N-acyl phosphatidylethanolamine phospholipase D)
- PCBP1 (poly(rC) binding protein 1)
- CELSR3 (cadherin EGF LAG seven-pass G-type receptor 3)
- CPOX (coproporphyrinogen oxidase)
- KIAA0319L (KIAA0319 like)
- NFIX (nuclear factor I X)
- RBM12 (RNA binding motif protein 12)
- PSMD1 (proteasome 26S subunit, non-ATPase 1)
- CYFIP2 (cytoplasmic FMR1 interacting protein 2)
- GLRB (glycine receptor beta)
- TRIO (trio Rho guanine nucleotide exchange factor)
- RAI14 (retinoic acid induced 14)
- FNDC3A (fibronectin type III domain containing 3A)
- UBL3 (ubiquitin like 3)
- RAB3GAP1 (RAB3 GTPase activating protein catalytic subunit 1)
- PTPN4 (protein tyrosine phosphatase non-receptor type 4)
- NNT (nicotinamide nucleotide transhydrogenase)
- VWF (von Willebrand factor)
- KCNQ3 (potassium voltage-gated channel subfamily Q member 3)
- PCNT (pericentrin)
- CTBP1 (C-terminal binding protein 1)
- DCHS1 (dachsous cadherin-related 1)
